Organism: Homo sapiens
Source: Harmonizome dataset Reactome Pathways 2024
Set type: pathway
Association: protein-pathway associations from curated pathways
Measurement: association by literature curation

Genes (36):
- ACTA1 (actin alpha 1, skeletal muscle)
- ACTC1 (actin alpha cardiac muscle 1)
- ACTN2 (actinin alpha 2)
- ACTN3 (actinin alpha 3)
- DES (desmin)
- DMD (dystrophin)
- MYBPC1 (myosin binding protein C1)
- MYBPC2 (myosin binding protein C2)
- MYBPC3 (myosin binding protein C3)
- MYH3 (myosin heavy chain 3)
- MYH6 (myosin heavy chain 6)
- MYH8 (myosin heavy chain 8)
- MYL1 (myosin light chain 1)
- MYL2 (myosin light chain 2)
- MYL3 (myosin light chain 3)
- MYL4 (myosin light chain 4)
- NEB (nebulin)
- TCAP (titin-cap)
- TMOD1 (tropomodulin 1)
- TMOD2 (tropomodulin 2)
- TMOD3 (tropomodulin 3)
- TMOD4 (tropomodulin 4)
- TNNC1 (troponin C1, slow skeletal and cardiac type)
- TNNC2 (troponin C2, fast skeletal type)
- TNNI1 (troponin I1, slow skeletal type)
- TNNI2 (troponin I2, fast skeletal type)
- TNNI3 (troponin I3, cardiac type)
- TNNT1 (troponin T1, slow skeletal type)
- TNNT2 (troponin T2, cardiac type)
- TNNT3 (troponin T3, fast skeletal type)
- TPM1 (tropomyosin 1)
- TPM2 (tropomyosin 2)
- TPM3 (tropomyosin 3)
- TPM4 (tropomyosin 4)
- TTN (titin)
- VIM (vimentin)

Set: Striated Muscle Contraction
A process in which force is generated within striated muscle tissue, resulting in the shortening of the muscle. Force generation involves a chemo-mechanical energy conversion step that is carried out by the actin/myosin complex activity, which generates force through ATP hydrolysis. Striated muscle is a type of muscle in which the repeating units (sarcomeres) of the contractile myofibrils are arranged in registry throughout the cell, resulting in transverse or oblique striations observable at the level of the light microscope. (Gene Ontology, GO_0006941)
Link: https://reactome.org/PathwayBrowser/#/R-HSA-390522
